# neuroblast NB2-2

Organism: Drosophila melanogaster
Source: Alliance of Genome Resources curated wild-type expression

Neuroblast that delaminates at S2 and generates three to four primary motorneurons that innervate anterior lateral muscles via the SNa and a large number of interneurons (Schmid et al., 1999). In the embryo, one of these cells can be found in each hemisegment from S1-A10 (Birkholz et al., 2013; Urbach et al., 2016). In the larva, it resumes proliferation in all thoracic segments (Lacin and Truman, 2016). The neurons that develop from this neuroblast after larval hatching form postembryonic lineage 10 (Lacin and Truman, 2016).

Genes expressed here (9):
- HGTX (HGTX): (larval stage, immunohistochemistry) PMID:26975248; (embryonic stage 10, RNA in situ) PMID:12128210; 2 more
- hkb (huckebein): (embryonic stage 11, RNA in situ) PMID:11071757; (embryonic stage 11, in situ reporter) PMID:10631185; 6 more
- jumu (jumeau): (embryonic stage 10, immunohistochemistry) PMID:10887088; (embryonic stage 9, immunohistochemistry) PMID:10887088
- klu (klumpfuss): (embryonic stage 11, immunohistochemistry) PMID:9192868
- Lim3 (Lim3): (larval stage, immunohistochemistry) PMID:26975248; (embryonic stage, immunohistochemistry) PMID:26975248
- mirr (mirror): (larval stage, in situ reporter) PMID:26975248; (embryonic stage, in situ reporter) PMID:26975248
- run (runt): (larval stage, immunohistochemistry) PMID:26975248; (embryonic stage, immunohistochemistry) PMID:26975248
- tup (tailup): (embryonic stage, immunohistochemistry) PMID:26975248; (larval stage, immunohistochemistry) PMID:26975248
- vnd (ventral nervous system defective): (embryonic stage 11, RNA in situ) PMID:9832512

Identifier: FBbt:00001385
Synonyms: lineage 10 neuroblast; lineage NB2-2 neuroblast; NB 10; neuroblast 10; neuroblast NB2-2
Parent terms: is a stage 2 neuroblast; is a segmentally-repeated neuroblast
